Organism: Homo sapiens
Source: ChEA3, Enrichr query co-occurrence library
Content: the 300 genes that most often appear with the factor in gene lists submitted for enrichment analysis

Co-occurring genes (297):
ZNF107, ZNF680, ZNF92, ZNF273, NCOA3, ZNF493, ZNF254, ZNF91, ZNF253, ZNF117, ZNF431, ZNF708, ZNF85, ZNF675, CHEK2, FZD9, ZNF43, AURKB, ZNF678, ZNF429, POLR1B, ZNF682, LRIG1, MSH2, ZNF141,
ZNF100, ZNF626, ZNF430, ZNF195, MTF2, PKN1, ZNF738, LCOR, ZNF83, ARHGAP42, ASPM, ZNF519, CENPF, PTBP2, EGR1, SLC39A10, HOOK1, ZNF714, MYBL2, DMTF1, E2F5, COLEC11, ZNF518A, ZNF33A, TET1,
PXDN, HNRNPU, GNPDA1, ZNF260, PSIP1, HELLS, DDR2, QSER1, ZNF33B, ZNF681, SMIM29, RESF1, PDPK1, MELTF, TIA1, ZNF160, BRWD1, ZNF93, SYNE2, STRBP, AKAP9, DLGAP5, ZNF302, ZNF415, PLK4,
XRCC2, GPM6B, BPTF, ZNF84, ZNF608, INSL6, PIGU, DEPDC1B, ZNF486, PRKACB, NFE2L3, CENPU, MIS18BP1, FANCA, CHD6, CENPE, SACS, SERPINB8, ZMYM1, CKAP2, CCDC88A, ZNF184, EPRS1, BHLHE40, BCL11A,
ZNF121, PHTF2, HMGN3, JARID2, PHF3, TTK, ZNF737, DST, DNMT3B, BUB1, FNBP1L, PLEKHA5, MLF2, RORA, ATRX, JMJD1C, CXADR, TPX2, CADPS2, ETNK1, DCP2, TCF7L2, NUF2, PTP4A3, DTL,
CDK6, MKI67, ANK3, G2E3, PMAIP1, KIF2C, SMARCAD1, CD2AP, CDC7, CELSR1, ZNF595, MBTD1, FAM169A, KIF20B, ZNF90, N4BP2, CTDSP2, SGK3, PCMTD1, PNISR, CLDN12, MTUS1, ATAD5, TOP2A, PIK3R1,
SENP7, ABLIM1, BUB1B, ZRANB2, SP4, JMY, ZNF721, PDE4DIP, CDK1, FIGNL1, MATR3, FAM117B, TMPO, ZFP62, PARP1, ZNF638, FANCI, PGM2L1, ANLN, PCDHB16, EEA1, SATB1, ADD3, ZBTB41, BAZ2B,
USP8, DEPDC1, IGF2BP3, PHIP, OXR1, ABCB1, GINS1, NFIA, NFIB, TMEM106B, ACVR2B, RNF125, ZNF605, HLTF, N4BP2L2, ICE2, CCDC14, SMC4, MPHOSPH9, CCDC91, HMGB2, FAM161A, PUS7L, ZNF420, ZNF267,
ZBTB44, KIT, HMMR, CCDC66, KIF11, KIAA1586, ENAH, HHAT, LRP8, HOOK2, SINHCAF, SRCAP, FGD4, ESCO1, ZNF766, CREBRF, FAM135A, ASPH, PPP1R9A, MAD2L1, MYH10, ITGB8, LMO7, DZIP3, ZNF644,
ZNF292, RAD54L, ATP8A1, KRIT1, BCAT1, PAIP2B, RBM25, ZEB1, ZNF507, PBX1, PRIM1, UGP2, DEK, SPAST, NEDD4L, HMGCS1, ZNF529, MCM3, KIF5C, DPY19L4, ZNF566, ZNF655, RMI2, KNTC1, POLR1G,
BLM, DDX60, TFDP2, ARID4A, CENPK, RFX3, PMS1, ZMYM2, KNL1, CCNA2, SDHAF3, HOOK3, ARPP19, FANCL, POLR3G, MND1, RAD54B, PLAG1, CASP8AP2, MELK, LCORL, ALMS1, CHD9, TAOK1, NUFIP2,
WDHD1, MCM4, VEGFA, GLDC, ZNF227, POLI, CHML, CDCA7, NEGR1, SLC25A15, CENPCP1, ZFP14, CEP70, FEM1C, APC, ZNF226, ZNF10, TERF1, PRKCSH, ERBB3, ENPP4, ZNF506

Transcription factor: ZNF138 (zinc finger protein 138)
